mitochondrial unfolded protein response
Sus scrofa, Gene Ontology annotations

The series of molecular signals generated as a consequence of the presence of unfolded proteins in the mitochondrial matrix; results in transcriptional upregulation of nuclear genes encoding mitochondrial stress proteins.

Identifier: GO:0034514
Synonyms: mtUPR
Parent terms: is a cellular response to unfolded protein
Aspect: biological process
Evidence codes: IBA biological aspect of ancestor; IEA electronic annotation

Genes annotated directly (2):
- ABCB10 (ATP binding cassette subfamily B member 10): involved in, IEA
- HSPD1 (heat shock protein family D (Hsp60) member 1): involved in, IBA
